Pathway: L-tyrosine degradation
Species: Homo sapiens
Database: Biocyc, Enrichment Map gene sets
Identifier: TYRFUMCAT-PWY

Genes (5):
- FAH (fumarylacetoacetate hydrolase)
- GSTZ1 (glutathione S-transferase zeta 1)
- HGD (homogentisate 1,2-dioxygenase)
- HPD (4-hydroxyphenylpyruvate dioxygenase)
- TAT (tyrosine aminotransferase)
